glycine transport
Homo sapiens, Gene Ontology annotations

The directed movement of glycine, aminoethanoic acid, into, out of or within a cell, or between cells, by means of some agent such as a transporter or pore.

Identifier: GO:0015816
Parent terms: is a neutral amino acid transport; is a carboxylic acid transport; is a nitrogen compound transport
Child terms with annotated genes: glycine import across plasma membrane (5); glycine import into mitochondrion (1)
Aspect: biological process
Evidence codes: IBA biological aspect of ancestor; IEA electronic annotation; IMP mutant phenotype; ISS sequence or structural similarity

Genes annotated directly (9):
- SLC7A8 (solute carrier family 7 member 8): involved in, ISS (part of choroid plexus epithelial cell); IEA
- SLC32A1 (solute carrier family 32 member 1): involved in, ISS; IBA; IEA
- SLC36A3 (solute carrier family 36 member 3): involved in, IBA
- SLC6A9 (solute carrier family 6 member 9): involved in, ISS (occurs in forebrain); IEA
- SLC36A2 (solute carrier family 36 member 2): involved in, IBA
- SLC6A17 (solute carrier family 6 member 17): involved in, ISS; IBA; IEA
- SLC38A5 (solute carrier family 38 member 5): involved in, IMP PMID:11243884; IBA
- SLC6A20 (solute carrier family 6 member 20): involved in, IMP PMID:19033659
- SLC36A1 (solute carrier family 36 member 1): involved in, IBA

Genes annotated directly: involved in, IEA (5):
- SLC38A1 (solute carrier family 38 member 1)
- SLC38A2 (solute carrier family 38 member 2)
- SLC38A4 (solute carrier family 38 member 4)
- SLC6A19 (solute carrier family 6 member 19)
- SLC7A10 (solute carrier family 7 member 10)

Further genes annotated to more specific terms (4):
- SLC25A38 (solute carrier family 25 member 38)
- SLC6A14 (solute carrier family 6 member 14)
- SLC6A5 (solute carrier family 6 member 5)
- SLC6A7 (solute carrier family 6 member 7)
